# T cell differentiation involved in immune response

Organism: Mus musculus
Source: Gene Ontology annotations
Aspect: biological process
Evidence codes: IMP mutant phenotype

The process in which an antigenically naive T cell acquires the specialized features of an effector, regulatory, or memory T cell as part of an immune response. Effector T cells include cells which provide T cell help or exhibit cytotoxicity towards other cells.

Genes annotated directly (4):
- Clec4e (C-type lectin domain family 4, member e): acts upstream of or within, IMP PMID:23602766
- Clec4d (C-type lectin domain family 4, member d): acts upstream of or within, IMP PMID:23602766
- Fcer1g (Fc receptor, IgE, high affinity I, gamma polypeptide): acts upstream of or within, IMP PMID:23602766
- Sema4a (sema domain, immunoglobulin domain (Ig), transmembrane domain (TM) and short cytoplasmic domain, (semaphorin) 4A): involved in, IMP PMID:15780988

Further genes annotated to more specific terms (40):
Batf, Bcl3, Cracr2a, Entpd7, Eomes, Gadd45g, Gata3, Hmgb1, Ifng, Il10, Il12a, Il12b, Il12rb1, Il12rb2, Il18r1, Il4, Il6, Il6ra, Irf4, Jak2, Kmt2a, Lef1, Ly9, Men1, Mtor,
Myb, Nfkbiz, Otud5, Relb, Rora, Rorc, Slamf6, Spn, Stat3, Stat4, Stat6, Tbx21, Tgfb1, Tmem98, Tsc1

Identifier: GO:0002292
Parent terms: is a T cell activation involved in immune response; is a T cell differentiation
Child terms with annotated genes: CD8-positive, alpha-beta T cell differentiation involved in immune response (2); memory T cell differentiation (1); T-helper 1 cell differentiation (21); T-helper 2 cell differentiation (7); T-helper 17 cell differentiation (13)
